# ATF5 (activating transcription factor 5)

Organism: Homo sapiens
Source: ChEA3 tissue library, endocrine glands
Content: genes co-expressed with the factor in samples of this tissue

Co-expressed genes (300):
GSK3A, HNRNPAB, CDC37, TTYH2, ZC3H3, SLC10A4, PUF60, GPSM1, YTHDF2, SF3B4, ARPC5L, CAPN9, POM121, MROH6, SRRT, EID2, POM121C, SIGLEC7, PAF1, SHISA7, CLPTM1, MRPL38, ZMYND19, SNAPC4, RPL22L1,
NGB, GPATCH4, C11orf86, PHF23, PPY2P, RRP9, CDK11B, HSBP1L1, ANAPC2, YJEFN3, BTBD17, KHSRP, RNF40, ZDHHC8, SPATA46, NSUN2, SMARCD1, SF3A2, PNMT, CNIH2, DNAJA1, NKAIN1, PCNA, TRMT1, RNPS1,
TWNK, GDI1, LRRC59, DBH, RFNG, PHETA1, SIRPA, CBX8, SLC18A1, PRPF38B, SPOUT1, STRAP, ALPL, EMC7, ADISSP, TMEM198, CNOT3, NMU, PPP6C, HRAS, CERS2, TPD52L2, QPCT, PLP2, ASCC2,
MORF4L2, DUS3L, CACNA1E, CNTFR, CDHR1, NAT9, PRXL2B, SIRT6, UBQLN4, ATIC, SMPD4, HSD3B2, TELO2, GNG3, FBXL6, BYSL, CRTC2, STIP1, TOMM40, ENTPD6, NDOR1, RBM42, TAF15, HAO2, BOP1,
RAB7A, ST8SIA3, CLUH, EMD, EIF5A, CERS1, CYP2C18, SLC25A22, AJM1, EHD1, SLC38A11, ZDHHC18, EIF3J, ATP1B3, WNT4, AKT1S1, EIF3B, HSD3BP1, NSG2, CHGB, SCAMP2, NAA10, ERH, ABCF1, GAR1,
PFDN2, CAPN15, GALNT8, NTMT1, FAHD1, TIMM29, KIR2DL4, ZNF787, PRKACA, AIDA, PPM1G, TRMT2A, ATXN2L, SS18L2, U2AF2, PRR14, SCAF1, ADGRA1, EIF3I, HGH1, CLDN9, SH3GL1, POLR2H, UBE2Q1, GPR153,
SLC35A4, FEN1, PPP1R17, MT-CO1, AP3M1, DDX39A, SNX3, DNAJC11, TCF3, NUDC, HOXD4, GBA1LP, APLN, DCAF15, BCAS2, ZFTRAF1, AC093838.4, CAPZB, GEMIN8P4, IPO4, EMID1, EIF1AX, PHF13, ZNF469, TP53I11,
AKIRIN2, PSMG2, MBOAT4, SPINDOC, NOB1, HNRNPA0, BCL3, PDHA1, AC005077.14, ARHGAP23, RP11-358L22.2, ATP4A, IQSEC2, GTF2H4, RHOT2, YBX1, RAN, DVL3, CRP, TSSC4, CHAF1A, INSM1, DOHH, PRDX6, RP11-724O16.1,
UBALD2, TRAF4, SORCS3, MGST1, QRICH1, PRPF19, HSD3BP2, PGBD1, BATF3, PPP2CA, ALG2, CYP11B2, CNIH1, ELOVL5, RUSC1, FEV, MLX, RAB5IF, TNPO2, SRRM5, NAT10, CNP, AATF, RGS2, PTBP1,
RP11-22B23.2, MRPL11, RAB5C, XRCC6, GATAD2A, RPF1, SCG2, NCBP2, CDK16, ZNF598, GLO1, FBRS, SNRPA, AKT1, KCTD17, PON1, TTYH3, TSPEAR, ALYREF, CENPO, COPS3, MUC13, CIZ1, LSP1, FAM50A,
PABPC4, UTP3, C1orf216, APBB1, RP11-411G2.1, GTF2F1, AVEN, SCRIB, MAPKAPK2, TBATA, NR2C2AP, MED25, FOXD4L1, CENPT, PELP1, TRIM62, PSMC3IP, DNAJC8, EFNB2, RAB35, SFRP5, AUP1, CALM3, DRAP1, EPHA8,
IL22RA1, GTPBP4, NT5DC2, YWHAG, PFDN6, SYNPO, MT-CO3, REXO4, ASPHD1, MYH3, VDAC1, C1QL4, SZRD1, VKORC1, ZNF668, TIMM23, CALY, BTBD6, PSMC4, CDK11A, PROSER1, HOXA11, BZW1, ATAD3A, S100A8
